Relations of Homo sapiens DNAJC2 in curated interaction databases, through Pathway Commons

DNAJC2 interacts with ABCF1 (BioGRID) [PMID 33957083]; ACE2 (BioGRID) [PMID 36057605]; AHSA1 (BioGRID) [PMID 35271311]; ANKRD28 (BioGRID) [PMID 33957083]; ANKRD52 (BioGRID) [PMID 33957083]; ANXA6 (BioGRID) [PMID 35831314]; ATG16L1 (BioGRID) [PMID 30196744]; BANF1 (BioGRID) [PMID 26344197]; BRAP (BioGRID) [PMID 33957083]; BYSL (BioGRID) [PMID 33957083]; CAPRIN1 (BioGRID) [PMID 35271311]; CCNF (BioGRID) [PMID 33729478]; CCSER2 (BioGRID) [PMID 33957083]; CEP192 (BioGRID) [PMID 33957083]; CKMT2 (BioGRID) [PMID 35271311]; CLUH (BioGRID) [PMID 33957083]; DARS2 (BioGRID) [PMID 33957083]; DCTN2 (BioGRID) [PMID 33957083]; DDX21 (BioGRID) [PMID 33957083]; DDX5 (BioGRID) [PMID 26344197]; DGCR2 (BioGRID) [PMID 35271311]; DHX29 (BioGRID) [PMID 33957083]; DHX9 (BioGRID) [PMID 33957083]; DICER1 (BioGRID) [PMID 28402505, 33957083]; DNAJC17 (BioGRID) [PMID 35271311].
DNAJC2 interacts with DNMT1 (BioGRID) [PMID 26344197]; DRG1 (BioGRID) [PMID 33957083, 35271311]; DRG2 (BioGRID) [PMID 33957083]; ECD (BioGRID) [PMID 33957083]; EED (DIP) [PMID 21179169]; EFTUD2 (BioGRID) [PMID 28515276]; EIF2S1 (BioGRID) [PMID 33957083]; EIF2S2 (BioGRID) [PMID 35271311]; EIF3A (BioGRID) [PMID 35271311]; EIF3B (BioGRID) [PMID 35271311]; EIF3C (BioGRID) [PMID 35271311]; EIF3G (BioGRID) [PMID 35271311]; EIF3I (BioGRID) [PMID 35271311]; EIF3K (BioGRID) [PMID 35271311]; EIF3L (BioGRID) [PMID 35271311]; EIF5B (BioGRID) [PMID 33957083]; EIF6 (BioGRID) [PMID 33957083]; ENSA (BioGRID) [PMID 33957083]; ESPL1 (BioGRID) [PMID 33957083]; ESR1 (IntAct/BioGRID) [PMID 31527615]; EZH2 (DIP) [PMID 21179169]; FKBP2 (BioGRID) [PMID 26344197]; GKAP1 (BioGRID) [PMID 33957083]; GLUD1 (BioGRID) [PMID 35271311]; GNL3 (BioGRID) [PMID 33957083, 35271311].
DNAJC2 interacts with GRWD1 (BioGRID) [PMID 33957083]; GTF2E2 (IntAct/BioGRID) [PMID 28514442, 33961781]; GTPBP4 (BioGRID) [PMID 33957083]; H1-10 (BioGRID) [PMID 33957083, 35271311]; H2AC11 (IntAct/DIP) [PMID 21179169]; H2AC13 (IntAct/DIP) [PMID 21179169]; H2AC15 (IntAct/DIP) [PMID 21179169]; H2AC16 (IntAct/DIP) [PMID 21179169]; H2AC17 (IntAct/DIP) [PMID 21179169]; H2AC18 (BioGRID) [PMID 21179169]; H2AC19 (BioGRID) [PMID 21179169]; H2AJ (BioGRID) [PMID 35271311]; H2BC10 (IntAct/DIP) [PMID 21179169]; H2BC4 (IntAct/DIP) [PMID 21179169]; H2BC6 (IntAct/DIP) [PMID 21179169]; H2BC7 (IntAct/DIP) [PMID 21179169]; H2BC8 (IntAct/DIP) [PMID 21179169]; HNRNPA1 (BioGRID) [PMID 33957083]; HNRNPCL2 (BioGRID) [PMID 33961781]; HNRNPM (BioGRID) [PMID 33957083]; HSP90B1 (BioGRID) [PMID 35271311]; HSPA14 (IntAct/BioGRID/HPRD) [PMID 16002468, 26344197, 28514442, 33957083, 33961781, 35271311]; HSPA4L (BioGRID) [PMID 26344197]; HSPA5 (BioGRID) [PMID 26344197]; HSPA8 (BIND/BioGRID) [PMID 15802566, 26344197].
DNAJC2 interacts with HTATSF1 (BioGRID) [PMID 33957083]; HYOU1 (BioGRID) [PMID 26344197]; HYPK (BioGRID) [PMID 23272104]; ID1 (IntAct/DIP) [PMID 21179169]; IGF2BP1 (BioGRID) [PMID 35271311]; ILF2 (BioGRID) [PMID 33957083]; ILF3 (BioGRID) [PMID 33957083]; IPO7 (BioGRID) [PMID 33957083]; IPO8 (BioGRID) [PMID 33957083]; LNPEP (BioGRID) [PMID 35271311]; LRRK2 (IntAct) [PMID 31046837]; LSG1 (BioGRID) [PMID 33957083]; LTV1 (BioGRID) [PMID 33957083, 35271311]; MACF1 (BioGRID) [PMID 33957083]; MAPRE1 (BioGRID) [PMID 33957083]; MILR1 (BioGRID) [PMID 33961781]; MND1 (BioGRID) [PMID 33961781]; MTDH (BioGRID) [PMID 33957083]; MTF1 (BioGRID) [PMID 28416769]; MTPN (BioGRID) [PMID 33961781]; MYBBP1A (BioGRID) [PMID 33957083]; MYO6 (BioGRID) [PMID 26344197]; MZT2B (BioGRID) [PMID 35271311]; NAA15 (BioGRID) [PMID 33957083]; NAA35 (BioGRID) [PMID 33957083].
DNAJC2 interacts with NCL (BioGRID) [PMID 33957083]; NEK7 (IntAct/BioGRID) [PMID 32707033]; NOP2 (BioGRID) [PMID 33957083]; NPM1 (BioGRID) [PMID 33957083]; NTRK1 (BioGRID) [PMID 25921289]; PA2G4 (BioGRID) [PMID 33957083]; PABPC1 (BioGRID) [PMID 35271311]; PAICS (BioGRID) [PMID 35271311]; PAK4 (IntAct) [PMID 29100370]; PGR (BIND) [PMID 15802566]; PJA2 (BioGRID) [PMID 33957083]; PLEKHA4 (BioGRID) [PMID 31091453]; PPP6C (BioGRID) [PMID 33957083]; PPP6R1 (BioGRID) [PMID 33957083]; PPP6R2 (BioGRID) [PMID 33957083]; PPP6R3 (BioGRID) [PMID 33957083]; PRKN (BioGRID) [PMID 35509820]; PSEN1 (BioGRID) [PMID 35271311]; PSMA7 (BioGRID) [PMID 33957083]; PTEN (BioGRID) [PMID 32249768]; PYM1 (BioGRID) [PMID 33957083]; QKI (BioGRID) [PMID 33961781]; RACK1 (BioGRID) [PMID 35271311]; RARA (BioGRID) [PMID 33957083]; RBM3 (BioGRID) [PMID 35831314].
DNAJC2 interacts with RBM34 (BioGRID) [PMID 35271311]; RNF2 (DIP/BioGRID) [PMID 21179169]; RPL10 (BioGRID) [PMID 35271311]; RPL10A (BioGRID) [PMID 33957083]; RPL11 (BioGRID) [PMID 35271311]; RPL12 (BioGRID) [PMID 33957083, 35271311]; RPL13 (BioGRID) [PMID 33957083, 35271311]; RPL13A (BioGRID) [PMID 33957083]; RPL14 (BioGRID) [PMID 33957083]; RPL15 (BioGRID) [PMID 33957083, 35271311]; RPL17 (BioGRID) [PMID 33957083, 35271311]; RPL18 (BioGRID) [PMID 33957083, 35271311]; RPL18A (BioGRID) [PMID 33957083]; RPL21 (BioGRID) [PMID 33957083, 35271311]; RPL22 (BioGRID) [PMID 35271311]; RPL23 (BioGRID) [PMID 35271311]; RPL23A (BioGRID) [PMID 35271311]; RPL26L1 (BioGRID) [PMID 35271311]; RPL27 (BioGRID) [PMID 33957083, 35271311]; RPL27A (BioGRID) [PMID 35271311]; RPL28 (BioGRID) [PMID 33957083]; RPL3 (BioGRID) [PMID 33957083, 35271311]; RPL30 (BioGRID) [PMID 33957083, 35271311]; RPL32 (BioGRID) [PMID 33957083, 35271311]; RPL34 (BioGRID) [PMID 35271311].
DNAJC2 interacts with RPL35 (BioGRID) [PMID 35271311]; RPL35A (BioGRID) [PMID 33957083]; RPL36 (BioGRID) [PMID 33957083]; RPL36A (BioGRID) [PMID 33957083]; RPL37A (BioGRID) [PMID 33957083]; RPL38 (BioGRID) [PMID 35271311]; RPL4 (BioGRID) [PMID 33957083, 35271311]; RPL5 (BioGRID) [PMID 33957083, 35271311]; RPL6 (BioGRID) [PMID 33957083, 35271311]; RPL7 (BioGRID) [PMID 33957083, 35271311]; RPL7A (BioGRID) [PMID 33957083, 35271311]; RPL8 (BioGRID) [PMID 33957083, 35271311]; RPL9 (BioGRID) [PMID 33957083]; RPL9P7 (BioGRID) [PMID 33957083]; RPL9P8 (BioGRID) [PMID 33957083]; RPLP0 (BioGRID) [PMID 33957083, 35271311]; RPLP1 (BioGRID) [PMID 35271311]; RPLP2 (BioGRID) [PMID 33957083, 35271311]; RPP25L (BioGRID) [PMID 33957083]; RPS10 (BioGRID) [PMID 33957083, 35271311]; RPS11 (BioGRID) [PMID 35271311]; RPS12 (BioGRID) [PMID 35271311]; RPS13 (BioGRID) [PMID 33957083, 35271311]; RPS14 (BioGRID) [PMID 35271311]; RPS15 (BioGRID) [PMID 35271311].
DNAJC2 interacts with RPS15A (BioGRID) [PMID 35271311]; RPS17 (BioGRID) [PMID 35271311]; RPS18 (BioGRID) [PMID 35271311]; RPS19 (BioGRID) [PMID 35271311]; RPS2 (BioGRID) [PMID 35271311]; RPS20 (BioGRID) [PMID 35271311]; RPS21 (BioGRID) [PMID 35271311]; RPS24 (BioGRID) [PMID 35271311]; RPS26 (BioGRID) [PMID 35271311]; RPS27 (BioGRID) [PMID 35271311]; RPS27A (DIP) [PMID 21179169]; RPS28 (BioGRID) [PMID 35271311]; RPS3 (BioGRID) [PMID 35271311]; RPS3A (BioGRID) [PMID 33957083, 35271311]; RPS4X (BioGRID) [PMID 35271311]; RPS5 (BioGRID) [PMID 35271311]; RPS6 (BioGRID) [PMID 35271311]; RPS7 (BioGRID) [PMID 35271311]; RPS8 (BioGRID) [PMID 35271311]; RPS9 (BioGRID) [PMID 35271311]; RPSA (BioGRID) [PMID 35271311]; RRBP1 (BioGRID) [PMID 33957083]; RRP1B (BioGRID) [PMID 33957083]; RSL1D1 (BioGRID) [PMID 33957083]; RWDD1 (BioGRID) [PMID 33957083].
DNAJC2 interacts with SARS1 (BioGRID) [PMID 33957083]; SEC11A (BioGRID) [PMID 35271311]; SERBP1 (BioGRID) [PMID 33961781, 35271311]; SFTPD (BioGRID) [PMID 26344197]; SGTB (IntAct/BioGRID) [PMID 26496610]; SKIC8 (BioGRID) [PMID 26344197]; SLC16A1 (BioGRID) [PMID 35271311]; SLC7A3 (BioGRID) [PMID 35271311]; SMAD4 (BioGRID) [PMID 31932471]; SRP54 (BioGRID) [PMID 35271311]; SRPK1 (BioGRID) [PMID 33957083]; SRPK2 (BioGRID) [PMID 33957083]; STAU1 (BioGRID) [PMID 33957083]; STAU2 (BioGRID) [PMID 33957083]; TARBP2 (BioGRID) [PMID 33957083]; TNIK (BioGRID) [PMID 33957083]; TPT1 (BioGRID) [PMID 28846114]; TRIM67 (BioGRID) [PMID 36215168]; TSR1 (BioGRID) [PMID 33957083]; TXLNA (BioGRID) [PMID 33957083]; TXLNG (BioGRID) [PMID 33957083]; UBA52 (DIP) [PMID 21179169]; UBB (DIP) [PMID 21179169]; UBC (IntAct/DIP) [PMID 21179169]; UFL1 (BioGRID) [PMID 32807901].
DNAJC2 interacts with USP16 (BioGRID) [PMID 33957083]; USP47 (IntAct/BioGRID) [PMID 28514442, 33961781]; WASHC2A (BioGRID) [PMID 33957083]; ZC3H15 (BioGRID) [PMID 33957083, 35271311]; ZC3HAV1 (BioGRID) [PMID 33957083]; ZNF622 (BioGRID) [PMID 33957083]; ZRANB1 (BioGRID) [PMID 35944360].
DNAJC2 is in a complex with HSPA14 (IntAct) [PMID 14681455, 16002468, 30833456].